TWF2
Homo sapiens, miEAA, miRTarBase mature

microRNAs (3):
hsa-miR-1-3p, hsa-miR-126-3p, hsa-miR-484
